Factor: GLI3 (GLI family zinc finger 3)
Species: Homo sapiens
Database: GTRD 20.06
Method: at least one ChIP-seq meta-cluster of the factor in the promoter, -1000 to +100 bp from the transcription start site

Bound genes (814):
PPWD1, MIR3678, ENSG00000141858, NEURL4, APAF1, SEMA4F, STYXL1, C1orf210, STC2, AL356019.1, CTSH, LOC127814295, EPB41L5, VRK2, WDR27, ENSG00000272662, NUDCD3, TBC1D30, LRRC57, RAD17, UGP2, GABARAP, CKAP2, AURKB, PRR12,
ENSG00000203546, NOCT, RALB, RNF32-DT, NCOA3, NAA80, SART3, OBI1, LARP1, TMEM51, HYAL3, RSBN1, RNF138, PSMD6, ICE2, LINC02541, EHD1, PRKCI, SMARCAD1-DT, PLAG1, SNORD46, ENSG00000260352, NCOR2, UBB, TMEM161B-DT,
EXOSC3, SKA1, THOC6, GTF3C4, G3BP2, TIMM13, STARD3, BLZF1, ESYT2, TICAM1, PCNX4, IL5, ABALON, AC021188.1, KAZALD1, HMGB3P22, THUMPD3, VPS13B, THOP1, HSP90AA1, HDAC6, SLC38A1, ENSG00000223745, RBM27, MLKL,
RBM27-POU4F3, SLC25A45, DCP2, AC008897.2, PATJ, TIPARP, SZRD1, PSME2P3, SHROOM1, RPS3, PRH1-PRR4, TUFT1, RIMOC1, POLL, PIP4K2B, TUBD1, FBXL5, ENSG00000271918, DOCK4, MTHFSD, WDR45, ENSG00000266036, R3HDM2, VAMP8, RPL37,
CCDC12, ITGB5, FDXR, MDP1, LOC100652758, DFFB, SNORA3A, CHKB, ENSG00000244573, KPTN, ANKS1A, ENSG00000214106, EIF2D, ADPRHL1, LRP6, AC004895.1, DTX4, DPM2, NMT1, R3HDM2-DT, HNRNPL, WDR1, ILF2, UQCRC1, NME7,
SLC24A1, AARSD1, IL20RA, GSK3B, NKTR, R3HDML-AS1, RPA2, ENSG00000249572, DNM1L, MATCAP1, MAP1A, MUTYH, MCM8-AS1, MED20, RBM18, CCHCR1, PLEKHG1, RNU5F-1, RPS5, Metazoa_SRP, MKLN1-AS, TCAF1, TAF9, ACAD9, RBM48,
NMNAT1, AC139149.1, RN7SL346P, SMG1, ENSG00000225138, MIR6508, MED19, CLRN3, AP1M1, SNRPD1, KLHL18, TIMMDC1, ENSG00000268061, ANXA2, INTS14, MARCHF3, GOLGA3, MFN2, ENSG00000279901, SIPA1L3, ZNF384, SMTN, AKAP11, ENSG00000272277, EIF3K,
STAT2, CKAP2L, SNORA13, SELENOK, EFCAB5, POLR2I, ADGRV1, HNF4A, AC026191.1, H3C6, HECTD4, TAF1C, SEC14L2, SESN1, DLG1, ATP9B, SNORD65, REX1BD, RGS5, DGLUCY, MIR4521, ENSG00000242797, ZFP36, FIS1, STIM2,
DNAJC2, SPATS2L, TAF1B, SEMA3C, SEPTIN7, ENSG00000171570, FNTB, CISD1, HCFC1R1, HELQ, ITGB1-DT, DDX55, TYW5, BYSL, HNRNPLL, RPS29, HMGB2, GDPD1, MRE11, TGS1, RPL13A, UBXN2A, GLYCTK, ENSG00000266933, IPO4,
TLL2, RPS9, ENC1, ANKLE2, AC092944.1, ANKRA2, TUFM, NUP98, CHKB-CPT1B, RAD52, OSR2, POMT1, PAN2, SLC39A7, LMLN, HARS1, FZD1, CCDC91, EIF2B2, LINC01089, COX5A, TOE1, DHCR24, IER3, ERCC6L2,
RUFY2, HAUS2, NFX1, PPFIBP1, MIR4754, SNORA73B, RRM2B, ADAP2, OSBPL8, JAG1, PPAT, ZNHIT1, WDR5B, PPP2R5B, POLR1F, ENSG00000212127, COL6A4P1, GOLGA1, ENSG00000271040, RSRC2, NUP214, HOXB6, DTWD1, GNPAT, PRH1,
NMI, FOXP4, ZFYVE16, GAS5, RAB11A, BTN2A2, PSMA4, VPS13B-DT, ZNF35, TZMP1, NADK2, SMC3, TMEM259, APBB2, RPL27A, IFT122, CXCL1, STIM2-AS1, KCTD7, ENSG00000272162, EFCAB14, TASP1, HACL2, SNORD54, IRF2BP2,
ENSG00000228265, EDEM3, POU2F1, MFN1, HMGCR, PHF7, DENND5B-AS1, RPS20, SNORD15A, CEP164, AC002310.2, ACADVL, TTC41P, DPCD, MRPS33, ENSG00000257155, ITGB1, ENSG00000228791, ANKMY2, WDR89, MUC1, SVIP, TARS1, MAIP1, ZMPSTE24,
METTL17, DRC9, ADRM1, ZFAND6, SRP14, MRPS7, RHEBL1, CIC, PRPF40A, AC009403.2, TMX1, LTO1, FSAF1, ARHGEF39, RBM33, SIDT1, TMEM138, ENSG00000275198, REEP4, AL118558.3, ISCU, MNX1, ENY2, GRK6, ENSG00000279602,
ZBTB45, HDHD5, TRA2A, SRSF10, CRLS1, ERCC6L2-AS1, ZMYND8, MED13L, ENSG00000264920, AL592166.1, ENSG00000260742, GCHFR, POFUT4, COPS2, SEPTIN7-DT, PKP2, MCEE, FAM227B, ALDH2, LCA5L, TTI2, MRNIP, LINC00886, TAF11, SNORD13,
NAP1L1, MRRF, CHEK1, ENSG00000267740, CHD1, AIFM1, POP7, CNNM2, VMAC, NUCB2, TMEM87A, PGAP2, ACTN1, PDE4D, ZFAND1, DAXX, H3-3B, ENSG00000229388, IFT52, TEFM, TBX6, PPIA, MAP4K1, BSCL2, IL23A,
NEDD9, PCBP1, SLC39A11, PHF5A, HNRNPH1, TMEM161B, ENSG00000265008, ZBED4, IFT80, SLC2A13, GGCX, TEC, ZNF282, SGO1, SMKR1, KANSL1-AS1, KIF9, ENSG00000277108, SLC50A1, ARL6IP6, SETD9, CCNI2, MON1B, MAGOHB, CCDC61,
ENSG00000233203, RAB4B, PROCA1, SYPL1, UFC1, TMEM41A, GSK3B-DT, PANK3, DYNC2I1, PSMD5, C2CD4A, ENSG00000279689, CEP57L1, ENSG00000229539, MAP3K5, THAP2, PSMD12, GGA3, ITPRID2, TMEM62, SLC43A2, MIEF1, NFU1, FBXL18, CFDP1,
TAF12, EBAG9, MGST3, ENSG00000267314, TMX2, NOSIP, NUBPL, FMC1-LUC7L2, SEC24A, EFHD1, ZNF271P, ZNHIT3, PRDM1, PIK3C2A, UBXN8, RPS8, NFE2L2, LDHB, WDR75, SLAIN2, PRC1, RAD1, NUF2, GMEB1, MYD88,
LARS1, NFKBIZ, H2BC26, CRYZ, MRNIP-DT, PCNX4-DT, GPN2, CLPB, ANKRD10, SNRPA, AC048341.2, SNORD49A, USO1, USP3, FLJ30679, GAU1, SACK1B, ACOX3, TMEM14B, SNORD1C, AL139099.4, MBD4, HMCES, PPP1R12A, TMEM123,
RNU6-7, STK11IP, ENTPD7, CENPK, AP000936.1, GCC1, ENSG00000246889, PTPN11, ACTG1P25, SAR1B, F12, WBP1, KLHDC2, SET, UBXN4, DRAM2, AC022364.1, ENSG00000256950, CEPT1, TMEM51-AS1, SRP14-DT, EDC3, PER1, RAD50, ZFC3H1,
TRMO, MED18, TCF19, ZSCAN29, KCTD2, CFL1P1, RPS6KB1, RNU2-2, LCA5, ENSG00000272933, MYL12A, C11orf71, Z98752.4, HIBCH, ACLY, AL365436.2, DCAKD, TMEM123-DT, RHOF, TRMT44, AL513211.1, PAICS, FASTK, SMC4, SH2B2,
HEMK2, LRRC1, KLHL20, COPS4, ANAPC13, WDR6, EEF1A1, AP000892.1, SIK3, DAPK3, PLEKHA8, TMBIM4, GANC, ARL6IP1, CAP1, PSPC1, ERCC1, ENSG00000158169, PANK2, LUC7L2, H2BC9, RNY3, ZNF354B, TRIM8, CKAP2-DT,
HDLBP, HDHD5-AS1, UBAP1, ATG12, AL137856.1, PFAS, APRT, TMEM50B, MAN2A2, POP5, AIMP1, ENSG00000224647, ALDH18A1, POLDIP3, ZNF460, TRMT10C, LINC00339, CSE1L-DT, AC134349.1, WDSUB1, GALNT11, ACOT8, GMNN, RCHY1, EIF2AK4,
PCBP1-AS1, RBM4, TMX2-CTNND1, ENSG00000255139, TOPORS, TMEM91, MRPS27, MAP4, CCDC125, RNU5D-1, SUCLA2-AS1, GRB2, ENSG00000259164, CEP63, ENSG00000282682, USP1, RXRB, SH2B1, NAA40, UTP15, ZRANB3, CCDC7, IARS1, SECISBP2, DSN1,
HPS5, CHCHD7, RBM33-DT, RAG1, SLC38A6, RNF32, LOC124902280, PSAT1, CYB561A3, G3BP1, NFYC, ENSG00000260342, TBCK, GLCCI1, TSLIG3C, RALY, Z93241.1, DDX31, HYKK, ST13, DNAJC18, CCDC28B, SNORD72, PSMD9, PHC3,
RTF1, PLAC8, LINC01465, AFF4-DT, KCTD5, ZNF12, NCOR1, ENSG00000233483, BZW2, NXT1, DLG4, ENSG00000267278, TMEM141, ZNF688, YARS2, IPMK, NABP2, AC011815.1, COG5, LIN54, GZF1, CCDC34, SPINT1, AKAP9, AP1B1,
HIKESHI, RLF, AC010976.1, ARHGAP27, RN7SL1, MIRLET7I, MINDY2-DT, PCK2, UQCRC2, ENSG00000224032, CPSF4, RPS6KA5, RBM7, GOLGA5, SETD4, TSSC4, HERC3, PSMC2, WDR20, ATP10B, RNU12, SMARCAD1, MKLN1, WDR55, TNPO2,
RNF7, PABIR1, H2AC25, NDUFA11, LINC01635, CTC1, ZSCAN30, ABHD16A, PRR4, PPM1B, SNHG16, ATIC, ENSG00000214546, ACTMAP, AL162311.3, PTCD1, ENSG00000255663, MED29, AC015802.4, KLHL27, PLOD3, WDR74, TRIM27, GLRX, CEP104,
ENSG00000272896, NR2F1-AS1, ZBTB18, TMEM14B-DT, ENSG00000231304, AC007950.2, ARGLU1, RPS19, GDPGP1, PPP1R3E, GTF2H1, ENSG00000273654, ENSG00000272205, SEPTIN2, TRA2B, MEPCE, TUBA4A, TMEM68, LOC124900562, GALK2, TP53BP1, FMC1, AP005329.3, IKBIP, C1GALT1,
PTPN23, NOD1, SNX3, KHDRBS1, CTTN, ZNRF2, ENSG00000229155, CETN3, AATF, CIPC, AC079305.1, LZIC, SPINT1-AS1, RAPGEF6, PNPLA3, COMMD10, ENSG00000233396, ENSG00000280331, TXNDC5, SRSF5, ENSG00000259467, RNU6-2, XPNPEP3, ZNF789, AC011363.1,
ENSG00000272523, SNHG29, PTPRA, TNS2-AS1, ENTPD1-AS1, FKBP14, DUSP28, THUMPD1, AL731577.2, ZNF133, PPM1J, SLC26A6, CIMAP1B, PTGES3, ALDH1A3-AS1, ENSG00000272524, SMU1, OSTC, TPRN, USF1, EEF1B2, BAP1, AK6, ITPKA, DDX23,
YJU2B, DUS2, ADGRG6, SPRYD4, CETN3-AS1, UHMK1, SLC17A7, TBCB, MINDY2, SNORD55, SOAT1, ENSG00000253603, SLC60A2-DT, METTL5
